# spondylarthropathies

Organism: Homo sapiens
Source: Harmonizome dataset GeneRIF Biological Term Annotations
Set type: biological term
Association: gene-biological term associations from literature-supported statements describing functions of genes
Measurement: association by literature curation

Heterogeneous group of arthritic diseases sharing clinical and radiologic features. They are associated with the HLA-B27 ANTIGEN and some with a triggering infection. Most involve the axial joints in the SPINE, particularly the SACROILIAC JOINT, but can also involve asymmetric peripheral joints. Subsets include ANKYLOSING SPONDYLITIS; REACTIVE ARTHRITIS; PSORIATIC ARTHRITIS; and others. (Experimental Factor Ontology, EFO_0000706)

Genes (4):
ACE, CTLA4, HLA-B, VCAN
